Organism: Dictyostelium discoideum
Source: Gene Ontology annotations
Aspect: biological process
Evidence codes: IDA direct assay; IEA electronic annotation; IMP mutant phenotype

Genes annotated directly (27):
- act1 (hypothetical protein): involved in, IDA PMID:32340342; IEA
- act10 (hypothetical protein): involved in, IDA PMID:32340342; IEA
- act11 (hypothetical protein): involved in, IDA PMID:32340342; IEA
- act12 (hypothetical protein): involved in, IDA PMID:32340342; IEA
- act13 (hypothetical protein): involved in, IDA PMID:32340342; IEA
- act14 (hypothetical protein): involved in, IDA PMID:32340342; IEA
- act15 (hypothetical protein): involved in, IDA PMID:32340342; IEA
- act16 (hypothetical protein): involved in, IDA PMID:32340342; IEA
- act17 (hypothetical protein): involved in, IEA
- act19 (hypothetical protein): involved in, IDA PMID:32340342; IEA
- act2 (hypothetical protein): involved in, IDA PMID:32340342; IEA
- act20 (hypothetical protein): involved in, IDA PMID:32340342; IEA
- act21 (hypothetical protein): involved in, IDA PMID:32340342; IEA
- act22 (hypothetical protein): involved in, IDA PMID:32340342; IEA
- act24 (hypothetical protein): involved in, IEA
- act3 (hypothetical protein): involved in, IDA PMID:32340342; IEA
- act4 (hypothetical protein): involved in, IDA PMID:32340342; IEA
- act5 (hypothetical protein): involved in, IDA PMID:32340342; IEA
- act6 (hypothetical protein): involved in, IDA PMID:32340342; IEA
- act7 (hypothetical protein): involved in, IDA PMID:32340342; IEA
- act8 (hypothetical protein): involved in, IDA PMID:32340342; IEA
- act9 (hypothetical protein): involved in, IDA PMID:32340342; IEA
- calA (hypothetical protein): involved in, IDA PMID:32340342
- DDB_G0290971 (hypothetical protein): involved in, IMP PMID:37070811
- fia (actin domain-containing protein): involved in, IEA
- nxnA (annexin VII): acts upstream of or within, IMP PMID:29789591
- tsg101 (tumor susceptibility gene 101 protein): acts upstream of or within, IMP PMID:30596802

GO term: plasma membrane repair
The resealing of a cell plasma membrane after cellular wounding due to, for instance, mechanical stress.
Identifier: GO:0001778
Parent terms: is a plasma membrane organization; part of wound healing
